IRX2 (iroquois homeobox 2)
Homo sapiens, ChEA3 tissue library, innate immunity

Content: genes co-expressed with the factor in samples of this tissue

Co-expressed genes (300):
TUBB2B, ZIC1, SNAP91, FAM171A1, PPFIA2, CTNND2, RCOR2, FEZ1, NPAS3, POU3F3, NUDT11, KIF21A, NOVA1, IRX1, CRMP1, VANGL2, NREP, KIAA0408, SCHIP1, TCAF1, ZIC2, POU4F1, GNG2, DCLK2, NSG2,
TMEM35A, SOX11, TUB, RFX4, HTATSF1, CTNNA2, CD24, CACHD1, DPYSL3, MAP9, MAPK10, RBFOX2, FNBP1L, CASK, MAP6, NOL4, MORN4, RBFOX1, FGF11, GPM6A, ARHGAP21, PDZRN3, PAK3, RUNX1T1, NTM,
CDH2, PKIA, CHL1, PAX3, NAP1L3, MAGI1, DDAH1, REEP1, LMTK3, GPM6B, NMNAT2, SEMA6A, PFN2, EBF3, RGMB, NDRG4, KIF3A, SOBP, PTPRD, GRIA4, EN1, KCNQ2, STMN2, GNAO1, EBF2,
NCAN, GRIA2, HSDL1, RAB6B, SLAIN1, ZNF536, KIF26B, SLC35F1, ELAVL4, MN1, POU3F2, SOX1, CPE, HMGN1, KIAA1549L, ADGRB3, AGAP1, CDK5R1, STOX2, SOX9, RCN2, SYT13, NRXN1, NAPB, SLC17A6,
PRR36, DCX, NFIA, DPP10, CCDC184, DLG2, B3GALNT1, ADCYAP1, PJA1, NYAP1, DCLK1, NCAM2, WNT3, ABI2, ENO2, RP11-382A20.3, TMEM178B, APLP1, GOLGA2P10, RAB3C, DIRAS1, TMEM132C, ZNF711, PHF21B, USP22,
PSD2, SV2A, ANK2, KIF5C, CXADR, KIF5A, CLIP3, GRIA1, GRIA3, ROBO2, SERTAD4, SIX2, SCN3B, NEUROD6, PGAP4, SCD5, NEO1, DNER, SORBS1, DZIP1, EFNB3, NLGN4X, ST8SIA2, ARK2C, FIBIN,
IL17RD, KLC1, RP3-403A15.5, CACNA2D1, ELAVL2, NADK2, AUTS2, MTURN, DPYSL5, RGS8, ATP1A3, INA, TMEFF1, DACH1, CASTOR3P, TTC3, PAM, MEX3A, PTN, NLGN3, KIF3C, BNIP3, WNT7A, LRRC7, PPP2R2B,
KLHDC8A, PPP1R3C, ARFGEF3, MCF2L, PDE9A, TCEAL2, MEGF10, JAM2, MAP2, POU3F4, ARHGEF25, PDZD4, NFIB, CASD1, LYPD1, LRRN1, DLG3, MYH10, CNTN1, CBX1, NRG3, MAGED4B, CNN3, SMARCA1, NOVA2,
TUBB4A, NUDT10, CADPS, CRISPLD1, TSPAN5, MYT1L, NHLH2, LRATD1, CPLX2, KAZN, GDPD2, PEG3, SEPTIN3, SHC3, PNMA2, PNMA8A, GRIK5, STMN4, SBK1, ST8SIA1, CALB2, ATCAY, PAK5, SYT11, CRB2,
LSM14A, NR2F2, SYT1, NRXN2, ROBO1, DLG5, CHD5, SDK1, MAPT, SYT4, DPYSL4, ADCY1, KIAA1549, DAB2IP, PCDH10, HABP4, EPB41L4B, JPH4, PTPRN2, LDB2, ZIC4, DIRAS3, SNCAIP, SULT4A1, IGDCC4,
GPR161, LRIG1, WNK2, BEX1, OLFM1, PIP4K2B, NUDT3, TFAP2B, TCEAL4, FRRS1L, ASXL3, MAGEF1, PCP4L1, WNK3, RALYL, RAB3A, GPRASP1, TRIM9, ID4, SALL2, PHYHIPL, SGCB, PURG, BASP1, CSRNP3,
MAST1, ZNF532, MBOAT2, CFDP1, B4GAT1, SPTBN1, PPFIA4, ADCY5, SOX4, SNAP25, GRIN2B, MPP2, NAP1L2, SRCIN1, ADGRL3, FAT3, ZNF853, TRIM2, ADGRL2, FSTL5, GPRASP2, CNR1, NDFIP1, AKAP6, MARK1
